GOBP_PEPTIDYL_LYSINE_ACETYLATION
Homo sapiens, MSigDB 2026.2.Hs, GO biological process

peptidyl-lysine acetylation

Exact source: GO:0018394

Members (13):
ATAT1, BAG6, DIP2A, DIP2B, EP300, ESCO1, KAT2A, KAT2B, KAT7, KLF15, NAT8, NAT8B, SIRT1
